# activin receptor signaling pathway

Organism: Gallus gallus
Source: Gene Ontology annotations
Aspect: biological process
Evidence codes: IBA biological aspect of ancestor; IDA direct assay; IEA electronic annotation; IMP mutant phenotype; ISA sequence alignment; ISS sequence or structural similarity

The series of molecular signals initiated by an extracellular ligand binding to an activin receptor on the surface of a target cell, and ending with the regulation of a downstream cellular process, e.g. transcription.

Genes annotated directly (6):
- ACVR1B (activin A receptor type 1B): involved in, IBA; IEA
- ACVR2A (activin A receptor type 2A): involved in, IMP PMID:20071511; IBA; IEA
- ACVR2B (activin A receptor type 2B): involved in, IMP PMID:20071511; IBA; IEA
- ATVR1 (serine/threonine-protein kinase receptor): involved in, IDA (occurs in regular atrial cardiac myocyte) PMID:12393881; IMP PMID:15766759; IEA; ISA PMID:10885742
- INHBA (inhibin beta A subunit): involved in, IEA; ISS
- INHBB (inhibin beta B subunit): involved in, ISS; IEA

Genes annotated directly: involved in, IBA (6):
SMAD3, LOC769000, TGFBR2, SMAD2, TGFBR2L, ACVR1C

Genes annotated directly: involved in, IEA (5):
- BMP10 (bone morphogenetic protein 10)
- BMPR2 (bone morphogenetic protein receptor type 2)
- GDF11 (growth differentiation factor 11)
- GDF6 (growth differentiation factor 6)
- LOC101751669 (hemojuvelin-like)

Further genes annotated to more specific terms (3):
NOG, NODAL, CFC1

Identifier: GO:0032924
Synonyms: activin receptor signalling pathway
Parent terms: is a transforming growth factor beta receptor superfamily signaling pathway
Child terms with annotated genes: nodal signaling pathway (5)
